# G-quadruplex DNA binding

Organism: Schizosaccharomyces pombe
Source: Gene Ontology annotations
Aspect: molecular function
Evidence codes: EXP inferred from experiment; IBA biological aspect of ancestor; IDA direct assay

Binding to G-quadruplex DNA structures, in which groups of four guanines adopt a flat, cyclic Hoogsteen hydrogen-bonding arrangement known as a guanine tetrad. The stacking of guanine tetrads results in G-quadruplex DNA structures. G-quadruplex DNA can form under physiological conditions from some G-rich sequences, such as those found in telomeres, immunoglobulin switch regions, gene promoters, fragile X repeats, and the dimerization domain in the human immunodeficiency virus (HIV) genome.

Genes annotated directly (3):
- rad50 (DNA repair protein Rad50): enables, IBA
- rif1 (telomere length regulator Rif1): enables, EXP PMID:26436827
- pfh1 (DNA repair and recombination protein): enables, IDA PMID:27185885; IDA PMID:30053106

Identifier: GO:0051880
Synonyms: G quadruplex DNA binding; G quartet DNA binding; G-DNA binding; G-quartet DNA binding; quadruplex DNA binding; tetraplex DNA binding
Parent terms: is a DNA binding
